Disease: diphthamide deficiency syndrome 2
Species: Xenopus tropicalis
Database: Alliance of Genome Resources disease annotations
Description: A diphthamide deficiency syndrome that has material basis in homozygous or compound heterozygous mutations in the DPH2 gene on chromosome 1p34.1.
Identifier: DOID:0070478
Synonyms: DEDSSH2; developmental delay with short stature, dysmorphic facial features, and sparse hair 2
Parent terms: is a diphthamide deficiency syndrome; is a Facies
Evidence codes: IEA electronic annotation

Associated genes (1):
- dph2 (diphthamide biosynthesis 2): implicated via orthology, IEA based on DPH2 (Hsa)
